Set: sarcoid
Species: Homo sapiens
Database: Harmonizome dataset GeneRIF Biological Term Annotations
Set type: biological term
Association: gene-biological term associations from literature-supported statements describing functions of genes
Measurement: association by literature curation

Genes (7):
HIF1A, S100A9, VEGFA, ING4, IL23R, CDKN1A, S100A8
